Disease: MICROCEPHALY, DEVELOPMENTAL DELAY, AND BRITTLE HAIR SYNDROME
Species: Rattus norvegicus
Database: Rat Genome Database disease ontology annotations
Description: A multisystem disorder with clinical variability. Affected individuals show cognitive and motor disabilities, as well as some degree of fine, brittle hair with microscopic shaft abnormalities. Other shared features include failure to thrive in early childhood and short stature.
Identifier: DOID:9006793
Synonyms: CARS1-RELATED CONDITION; MDBH
Parent terms: is a microcephaly; is a hair disease; is a Developmental Disabilities
Evidence codes: ISO sequence orthology

Genes annotated directly (1):
- Cars1 (cysteinyl-tRNA synthetase 1): ISO from OMIM; ISO from ClinVar PMID:25741868
